# signal transduction (GO:0007165) (part 1 of 2)

Organism: Homo sapiens
Source: miEAA, GO Annotations indirect mature

microRNAs (2386):
hsa-miR-204-5p, hsa-miR-301b-5p, hsa-miR-4659b-5p, hsa-miR-3126-5p, hsa-miR-3173-5p, hsa-miR-488-3p, hsa-miR-129-2-3p, hsa-miR-378a-3p, hsa-miR-6126, hsa-miR-569, hsa-miR-6892-5p, hsa-miR-10a-3p, hsa-miR-6889-5p, hsa-miR-5584-3p, hsa-miR-4632-5p, hsa-let-7g-5p, hsa-miR-7109-5p, hsa-miR-6801-3p, hsa-miR-6829-3p, hsa-miR-6830-5p, hsa-miR-548y, hsa-miR-4650-5p, hsa-miR-372-3p, hsa-miR-4700-3p, hsa-miR-6733-3p,
hsa-miR-1267, hsa-miR-5580-5p, hsa-miR-6740-5p, hsa-miR-3190-5p, hsa-miR-4326, hsa-miR-218-5p, hsa-miR-6879-3p, hsa-miR-6799-3p, hsa-miR-503-5p, hsa-miR-3179, hsa-miR-365a-5p, hsa-miR-383-5p, hsa-miR-924, hsa-miR-3187-5p, hsa-miR-4646-5p, hsa-miR-2113, hsa-miR-1283, hsa-miR-4480, hsa-miR-629-5p, hsa-miR-6819-3p, hsa-miR-622, hsa-miR-1197, hsa-miR-549a-3p, hsa-miR-4529-3p, hsa-miR-548an,
hsa-miR-5090, hsa-miR-203b-5p, hsa-miR-632, hsa-miR-6739-3p, hsa-miR-7158-3p, hsa-miR-509-5p, hsa-miR-379-3p, hsa-miR-4749-3p, hsa-miR-200b-3p, hsa-miR-6831-3p, hsa-miR-1306-3p, hsa-let-7d-5p, hsa-miR-4694-5p, hsa-miR-943, hsa-miR-548i, hsa-miR-3689c, hsa-miR-421, hsa-miR-8073, hsa-miR-876-5p, hsa-miR-548av-5p, hsa-miR-4802-3p, hsa-miR-4436b-5p, hsa-miR-6742-5p, hsa-miR-652-3p, hsa-miR-508-3p,
hsa-miR-3611, hsa-miR-3143, hsa-miR-5010-5p, hsa-miR-5588-5p, hsa-miR-6870-3p, hsa-miR-30d-3p, hsa-miR-23a-5p, hsa-miR-143-3p, hsa-miR-1908-3p, hsa-miR-4674, hsa-miR-7160-3p, hsa-miR-6500-5p, hsa-miR-1276, hsa-miR-6792-5p, hsa-let-7f-5p, hsa-miR-149-3p, hsa-miR-6883-3p, hsa-miR-6855-3p, hsa-miR-616-3p, hsa-miR-6881-3p, hsa-miR-3178, hsa-miR-6735-5p, hsa-miR-3156-5p, hsa-miR-671-3p, hsa-miR-6887-5p,
hsa-miR-4469, hsa-miR-5100, hsa-miR-4311, hsa-miR-6515-5p, hsa-miR-302c-5p, hsa-miR-6860, hsa-miR-1226-5p, hsa-miR-493-3p, hsa-miR-516b-3p, hsa-miR-338-5p, hsa-miR-26a-1-3p, hsa-miR-1291, hsa-miR-8069, hsa-miR-5703, hsa-miR-504-3p, hsa-miR-6718-5p, hsa-miR-718, hsa-miR-517a-3p, hsa-miR-499a-3p, hsa-miR-505-5p, hsa-miR-4804-3p, hsa-miR-5197-3p, hsa-miR-7855-5p, hsa-miR-6841-3p, hsa-miR-5191,
hsa-miR-1262, hsa-miR-100-3p, hsa-miR-661, hsa-miR-411-5p, hsa-miR-1285-3p, hsa-miR-8054, hsa-miR-4501, hsa-miR-578, hsa-miR-3150a-5p, hsa-miR-1287-5p, hsa-miR-7846-3p, hsa-miR-4455, hsa-miR-548az-3p, hsa-miR-19b-2-5p, hsa-miR-604, hsa-miR-3925-3p, hsa-miR-1296-3p, hsa-miR-4757-5p, hsa-miR-6748-5p, hsa-miR-3189-3p, hsa-miR-34b-3p, hsa-miR-6867-3p, hsa-miR-4299, hsa-miR-302c-3p, hsa-miR-2116-3p,
hsa-miR-579-3p, hsa-miR-410-3p, hsa-miR-6818-3p, hsa-miR-221-5p, hsa-miR-6078, hsa-miR-4717-5p, hsa-miR-6753-5p, hsa-miR-4714-3p, hsa-miR-197-3p, hsa-miR-92a-3p, hsa-miR-548k, hsa-miR-5739, hsa-miR-7108-3p, hsa-miR-4775, hsa-miR-1285-5p, hsa-miR-139-3p, hsa-miR-29a-5p, hsa-miR-6781-3p, hsa-miR-6507-5p, hsa-miR-1322, hsa-miR-299-5p, hsa-miR-137-3p, hsa-miR-5088-5p, hsa-miR-575, hsa-miR-649,
hsa-miR-3934-3p, hsa-miR-512-3p, hsa-miR-548f-3p, hsa-miR-500a-5p, hsa-miR-3124-3p, hsa-miR-6502-5p, hsa-miR-550b-2-5p, hsa-miR-376a-5p, hsa-miR-141-5p, hsa-miR-1178-5p, hsa-miR-4467, hsa-miR-4713-3p, hsa-miR-6715b-3p, hsa-miR-664a-5p, hsa-miR-6895-5p, hsa-miR-3689b-5p, hsa-miR-4292, hsa-miR-6865-5p, hsa-miR-583, hsa-miR-3074-5p, hsa-miR-3175, hsa-miR-4999-3p, hsa-miR-4725-5p, hsa-miR-186-5p, hsa-miR-3973,
hsa-miR-4707-3p, hsa-miR-6165, hsa-miR-216a-5p, hsa-miR-4703-3p, hsa-miR-6776-5p, hsa-miR-6757-3p, hsa-miR-6803-5p, hsa-miR-4453, hsa-miR-4731-3p, hsa-miR-6871-5p, hsa-miR-527, hsa-miR-1255b-5p, hsa-miR-4423-5p, hsa-miR-203b-3p, hsa-miR-6836-5p, hsa-miR-6759-3p, hsa-miR-921, hsa-miR-20b-3p, hsa-miR-3688-3p, hsa-miR-8083, hsa-miR-3131, hsa-miR-6825-5p, hsa-miR-4284, hsa-miR-4724-3p, hsa-miR-7156-3p,
hsa-miR-99b-5p, hsa-miR-202-5p, hsa-miR-6796-5p, hsa-miR-628-3p, hsa-miR-548d-3p, hsa-miR-4713-5p, hsa-miR-548ar-5p, hsa-miR-4707-5p, hsa-miR-3133, hsa-miR-4791, hsa-miR-192-3p, hsa-miR-1266-5p, hsa-miR-6821-5p, hsa-miR-1298-3p, hsa-miR-3121-5p, hsa-miR-758-3p, hsa-miR-374b-5p, hsa-miR-6766-3p, hsa-miR-6878-5p, hsa-miR-148a-5p, hsa-miR-525-5p, hsa-miR-130a-5p, hsa-miR-199b-5p, hsa-miR-3928-5p, hsa-miR-6795-3p,
hsa-miR-4742-3p, hsa-miR-4291, hsa-miR-502-5p, hsa-miR-5692b, hsa-miR-2114-3p, hsa-miR-5587-3p, hsa-miR-548bb-3p, hsa-miR-4789-3p, hsa-miR-4772-5p, hsa-miR-548am-3p, hsa-miR-1321, hsa-miR-190a-3p, hsa-miR-4329, hsa-miR-510-3p, hsa-miR-1264, hsa-miR-6861-3p, hsa-let-7f-1-3p, hsa-miR-7850-5p, hsa-miR-7975, hsa-miR-6720-3p, hsa-miR-139-5p, hsa-miR-222-3p, hsa-miR-505-3p, hsa-miR-4323, hsa-miR-196b-3p,
hsa-miR-4769-3p, hsa-miR-629-3p, hsa-miR-1257, hsa-miR-6809-5p, hsa-miR-3152-5p, hsa-miR-5688, hsa-miR-6849-3p, hsa-miR-653-3p, hsa-miR-877-5p, hsa-miR-584-5p, hsa-miR-17-3p, hsa-miR-1272, hsa-miR-509-3p, hsa-miR-3164, hsa-miR-7107-5p, hsa-miR-150-5p, hsa-miR-4679, hsa-miR-4472, hsa-miR-3908, hsa-miR-484, hsa-miR-6762-5p, hsa-miR-550a-3-5p, hsa-miR-610, hsa-miR-920, hsa-miR-4790-3p,
hsa-miR-664a-3p, hsa-miR-588, hsa-miR-582-5p, hsa-miR-215-5p, hsa-miR-891a-5p, hsa-miR-188-5p, hsa-miR-5692a, hsa-miR-4778-5p, hsa-miR-548at-3p, hsa-miR-3149, hsa-miR-3978, hsa-miR-6794-5p, hsa-miR-4427, hsa-miR-93-3p, hsa-miR-1273c, hsa-miR-548s, hsa-miR-186-3p, hsa-miR-4433b-3p, hsa-miR-4267, hsa-miR-1224-3p, hsa-miR-204-3p, hsa-miR-6750-3p, hsa-miR-5006-3p, hsa-miR-3670, hsa-miR-4432,
hsa-let-7a-5p, hsa-miR-3926, hsa-miR-6767-3p, hsa-miR-20a-5p, hsa-miR-3176, hsa-miR-6740-3p, hsa-miR-522-3p, hsa-miR-548am-5p, hsa-miR-27a-5p, hsa-miR-8072, hsa-miR-542-5p, hsa-miR-8056, hsa-miR-1976, hsa-miR-6736-5p, hsa-miR-3115, hsa-miR-504-5p, hsa-miR-3173-3p, hsa-miR-665, hsa-miR-6764-5p, hsa-miR-6845-5p, hsa-miR-6775-3p, hsa-miR-3910, hsa-miR-885-3p, hsa-miR-6791-5p, hsa-miR-4743-3p,
hsa-miR-7974, hsa-miR-7110-3p, hsa-miR-1297, hsa-miR-548ap-3p, hsa-miR-196a-5p, hsa-miR-511-5p, hsa-miR-6813-3p, hsa-miR-6128, hsa-miR-4802-5p, hsa-miR-4764-3p, hsa-miR-5571-3p, hsa-miR-194-3p, hsa-miR-4696, hsa-miR-6823-5p, hsa-miR-4771, hsa-miR-105-5p, hsa-miR-5010-3p, hsa-miR-7977, hsa-miR-4659b-3p, hsa-miR-520e-3p, hsa-miR-1277-5p, hsa-miR-548a-3p, hsa-miR-135a-5p, hsa-miR-1268b, hsa-miR-4450,
hsa-miR-4688, hsa-miR-496, hsa-miR-6507-3p, hsa-miR-6815-5p, hsa-miR-2861, hsa-miR-4293, hsa-miR-8075, hsa-miR-145-3p, hsa-miR-3674, hsa-miR-6724-5p, hsa-miR-6728-5p, hsa-miR-301a-5p, hsa-miR-4741, hsa-miR-4257, hsa-miR-520h, hsa-miR-455-3p, hsa-miR-1295b-5p, hsa-miR-8068, hsa-miR-630, hsa-miR-423-5p, hsa-miR-3123, hsa-miR-6734-3p, hsa-miR-6730-3p, hsa-miR-1343-3p, hsa-miR-4268,
hsa-miR-3909, hsa-miR-3974, hsa-miR-96-3p, hsa-miR-6888-5p, hsa-miR-631, hsa-miR-568, hsa-miR-4537, hsa-miR-572, hsa-miR-6832-3p, hsa-miR-4270, hsa-miR-889-5p, hsa-miR-3938, hsa-miR-576-3p, hsa-miR-4420, hsa-miR-548aq-3p, hsa-miR-513a-3p, hsa-miR-153-3p, hsa-miR-3074-3p, hsa-miR-559, hsa-miR-3915, hsa-miR-550b-3p, hsa-miR-4639-3p, hsa-miR-3118, hsa-miR-625-3p, hsa-miR-4726-3p,
hsa-miR-6882-5p, hsa-miR-187-5p, hsa-miR-892c-3p, hsa-miR-6792-3p, hsa-miR-5581-3p, hsa-miR-6775-5p, hsa-miR-3912-3p, hsa-miR-361-5p, hsa-miR-520b-3p, hsa-miR-1270, hsa-miR-432-3p, hsa-miR-4638-3p, hsa-miR-512-5p, hsa-miR-1307-3p, hsa-miR-383-3p, hsa-miR-6513-3p, hsa-miR-3156-3p, hsa-miR-548ay-3p, hsa-miR-1185-1-3p, hsa-miR-424-5p, hsa-miR-32-3p, hsa-miR-2277-3p, hsa-miR-6878-3p, hsa-miR-640, hsa-miR-135b-3p,
hsa-miR-4664-3p, hsa-miR-6131, hsa-miR-4290, hsa-miR-545-3p, hsa-miR-27b-3p, hsa-miR-935, hsa-miR-3679-3p, hsa-miR-4695-3p, hsa-miR-939-5p, hsa-miR-181a-5p, hsa-miR-8052, hsa-miR-654-5p, hsa-miR-495-3p, hsa-miR-1537-5p, hsa-miR-6784-5p, hsa-miR-587, hsa-miR-4319, hsa-miR-128-2-5p, hsa-miR-323b-3p, hsa-miR-1915-3p, hsa-miR-3613-3p, hsa-miR-663a, hsa-miR-3688-5p, hsa-miR-6808-3p, hsa-miR-760,
hsa-miR-6816-3p, hsa-miR-4719, hsa-miR-6508-5p, hsa-miR-30a-5p, hsa-miR-4533, hsa-miR-4701-5p, hsa-miR-6844, hsa-miR-591, hsa-miR-1256, hsa-miR-134-5p, hsa-miR-4670-5p, hsa-miR-769-5p, hsa-miR-4487, hsa-miR-1912-3p, hsa-miR-1258, hsa-miR-374c-5p, hsa-miR-381-5p, hsa-miR-6840-3p, hsa-miR-518d-3p, hsa-miR-8066, hsa-miR-4659a-3p, hsa-miR-302e, hsa-miR-129-1-3p, hsa-miR-4721, hsa-miR-636,
hsa-miR-3154, hsa-miR-3686, hsa-miR-3136-3p, hsa-miR-3942-5p, hsa-miR-659-3p, hsa-miR-450a-1-3p, hsa-miR-3174, hsa-miR-4503, hsa-miR-660-5p, hsa-miR-4750-3p, hsa-miR-513b-3p, hsa-miR-25-5p, hsa-miR-4687-5p, hsa-miR-548aw, hsa-miR-6805-5p, hsa-miR-4727-5p, hsa-miR-3713, hsa-miR-4733-3p, hsa-miR-508-5p, hsa-miR-23a-3p, hsa-miR-548aj-3p, hsa-miR-4421, hsa-miR-4756-5p, hsa-miR-548f-5p, hsa-miR-6867-5p,
hsa-miR-3689a-5p, hsa-miR-885-5p, hsa-miR-4649-5p, hsa-miR-3198, hsa-miR-922, hsa-miR-4496, hsa-miR-200a-3p, hsa-miR-4304, hsa-miR-7151-3p, hsa-miR-216b-3p, hsa-miR-6769a-3p, hsa-miR-4468, hsa-miR-1471, hsa-miR-382-3p, hsa-miR-548as-3p, hsa-miR-4692, hsa-miR-203a-5p, hsa-miR-6830-3p, hsa-miR-4655-5p, hsa-miR-4255, hsa-miR-4708-5p, hsa-miR-217-5p, hsa-miR-181b-5p, hsa-miR-6743-5p, hsa-miR-338-3p,
hsa-miR-6772-3p, hsa-miR-7844-5p, hsa-miR-548j-5p, hsa-miR-3151-5p, hsa-miR-4687-3p, hsa-miR-5190, hsa-miR-603, hsa-miR-3935, hsa-miR-3927-5p, hsa-miR-4646-3p, hsa-miR-4289, hsa-miR-6716-5p, hsa-miR-4684-5p, hsa-miR-3919, hsa-miR-515-5p, hsa-miR-4310, hsa-miR-6505-5p, hsa-miR-6877-5p, hsa-miR-195-5p, hsa-miR-1179, hsa-miR-520a-3p, hsa-let-7b-3p, hsa-miR-5586-5p, hsa-miR-6772-5p, hsa-miR-146b-5p,
hsa-miR-3691-3p, hsa-miR-3907, hsa-miR-6509-5p, hsa-miR-5701, hsa-miR-25-3p, hsa-miR-7162-5p, hsa-miR-154-3p, hsa-miR-31-3p, hsa-miR-7157-5p, hsa-miR-3138, hsa-miR-125b-1-3p, hsa-miR-517c-3p, hsa-miR-181d-5p, hsa-miR-4744, hsa-miR-199a-3p, hsa-miR-3196, hsa-miR-4261, hsa-miR-6726-3p, hsa-miR-4762-3p, hsa-miR-4314, hsa-miR-1247-3p, hsa-miR-3183, hsa-miR-7851-3p, hsa-miR-4667-5p, hsa-miR-6134,
hsa-miR-3144-3p, hsa-miR-4478, hsa-miR-4452, hsa-miR-138-1-3p, hsa-miR-6127, hsa-miR-378i, hsa-miR-378g, hsa-miR-148b-3p, hsa-miR-7157-3p, hsa-miR-21-3p, hsa-miR-450b-3p, hsa-miR-3192-3p, hsa-miR-593-3p, hsa-miR-6124, hsa-miR-6832-5p, hsa-miR-4518, hsa-miR-320e, hsa-miR-3194-5p, hsa-miR-4266, hsa-miR-197-5p, hsa-miR-141-3p, hsa-miR-6747-3p, hsa-miR-6883-5p, hsa-miR-6790-3p, hsa-miR-130a-3p,
hsa-miR-331-5p, hsa-miR-6773-3p, hsa-miR-3170, hsa-miR-7852-3p, hsa-miR-3158-3p, hsa-miR-4497, hsa-miR-4320, hsa-miR-3144-5p, hsa-miR-1295b-3p, hsa-miR-611, hsa-miR-6509-3p, hsa-miR-4800-3p, hsa-miR-1245b-5p, hsa-miR-8065, hsa-miR-4762-5p, hsa-miR-449b-3p, hsa-miR-511-3p, hsa-miR-4486, hsa-miR-5699-5p, hsa-miR-648, hsa-miR-149-5p, hsa-miR-122-3p, hsa-miR-190b-5p, hsa-miR-15b-5p, hsa-miR-3914,
hsa-miR-6731-3p, hsa-miR-1231, hsa-miR-4652-5p, hsa-miR-489-3p, hsa-miR-6766-5p, hsa-miR-361-3p, hsa-miR-5580-3p, hsa-miR-6719-3p, hsa-miR-3145-5p, hsa-miR-5708, hsa-miR-363-3p, hsa-miR-4436a, hsa-miR-2682-3p, hsa-miR-638, hsa-miR-6885-5p, hsa-miR-3680-3p, hsa-miR-624-3p, hsa-miR-623, hsa-miR-6846-5p, hsa-miR-17-5p, hsa-miR-4670-3p, hsa-miR-4644, hsa-miR-362-5p, hsa-miR-30e-3p, hsa-miR-506-3p,
hsa-miR-103a-3p, hsa-miR-4642, hsa-miR-6742-3p, hsa-miR-6500-3p, hsa-miR-7113-5p, hsa-miR-4660, hsa-miR-4653-3p, hsa-miR-4494, hsa-miR-8070, hsa-miR-4766-3p, hsa-miR-4698, hsa-miR-1245b-3p, hsa-miR-4663, hsa-miR-570-3p, hsa-miR-4758-3p, hsa-miR-4448, hsa-miR-135b-5p, hsa-miR-22-5p, hsa-miR-708-3p, hsa-miR-6877-3p, hsa-miR-4700-5p, hsa-miR-557, hsa-miR-4786-3p, hsa-miR-4800-5p, hsa-miR-4485-5p,
hsa-miR-10b-3p, hsa-miR-499a-5p, hsa-miR-6732-3p, hsa-miR-1227-5p, hsa-miR-6808-5p, hsa-miR-5001-3p, hsa-miR-4796-3p, hsa-miR-4668-5p, hsa-miR-4491, hsa-miR-497-3p, hsa-miR-6773-5p, hsa-miR-6891-5p, hsa-miR-708-5p, hsa-miR-302d-3p, hsa-miR-5690, hsa-miR-3667-5p, hsa-miR-31-5p, hsa-miR-619-5p, hsa-miR-33a-3p, hsa-miR-4662a-3p, hsa-miR-452-5p, hsa-miR-4278, hsa-miR-6805-3p, hsa-miR-2115-3p, hsa-let-7e-5p,
hsa-miR-199b-3p, hsa-miR-6833-3p, hsa-miR-449a, hsa-miR-4749-5p, hsa-miR-8485, hsa-miR-4258, hsa-miR-4686, hsa-miR-602, hsa-miR-450b-5p, hsa-miR-1827, hsa-miR-4760-3p, hsa-miR-1225-5p, hsa-miR-345-3p, hsa-miR-8063, hsa-miR-1273h-5p, hsa-miR-211-3p, hsa-miR-4645-5p, hsa-miR-323a-3p, hsa-miR-7153-3p, hsa-miR-4723-3p, hsa-miR-128-1-5p, hsa-miR-378b, hsa-miR-520f-3p, hsa-miR-4305, hsa-miR-4795-3p,
hsa-miR-6861-5p, hsa-miR-4758-5p, hsa-miR-4685-5p, hsa-miR-4706, hsa-miR-3119, hsa-miR-485-3p, hsa-miR-3161, hsa-miR-323a-5p, hsa-miR-4652-3p, hsa-miR-3191-3p, hsa-miR-6747-5p, hsa-miR-4531, hsa-miR-3117-5p, hsa-miR-6851-5p, hsa-miR-6501-5p, hsa-miR-4473, hsa-miR-3675-3p, hsa-miR-6086, hsa-miR-4312, hsa-miR-3148, hsa-miR-297, hsa-miR-6850-3p, hsa-miR-30b-5p, hsa-miR-3141, hsa-miR-4254,
hsa-miR-3683, hsa-miR-761, hsa-miR-6090, hsa-miR-6873-5p, hsa-miR-4740-5p, hsa-miR-7159-5p, hsa-miR-144-3p, hsa-miR-5008-5p, hsa-miR-5004-5p, hsa-miR-3529-3p, hsa-miR-4635, hsa-miR-6833-5p, hsa-miR-4524b-3p, hsa-miR-194-5p, hsa-miR-4530, hsa-miR-146a-3p, hsa-miR-7152-5p, hsa-miR-3672, hsa-miR-19b-3p, hsa-miR-6891-3p, hsa-miR-633, hsa-miR-4728-3p, hsa-miR-4761-3p, hsa-miR-4773, hsa-miR-128-3p,
hsa-miR-4724-5p, hsa-miR-433-5p, hsa-miR-4759, hsa-miR-605-5p, hsa-miR-4256, hsa-miR-3606-3p, hsa-miR-6888-3p, hsa-miR-429, hsa-miR-7106-3p, hsa-miR-372-5p, hsa-miR-6768-3p, hsa-miR-4474-3p, hsa-miR-567, hsa-miR-595, hsa-miR-6789-5p, hsa-miR-4444, hsa-miR-335-5p, hsa-miR-369-3p, hsa-miR-326, hsa-miR-202-3p, hsa-miR-337-5p, hsa-miR-6890-3p, hsa-miR-4793-3p, hsa-miR-3189-5p, hsa-miR-6516-5p,
hsa-miR-556-3p, hsa-miR-6846-3p, hsa-miR-3666, hsa-miR-934, hsa-miR-6811-3p, hsa-miR-5698, hsa-miR-6798-5p, hsa-miR-183-3p, hsa-miR-4672, hsa-miR-4426, hsa-miR-365b-3p, hsa-miR-874-3p, hsa-miR-4317, hsa-miR-1292-3p, hsa-miR-9-3p, hsa-miR-3122, hsa-miR-2052, hsa-miR-4647, hsa-miR-4734, hsa-miR-518a-3p, hsa-miR-3622b-5p, hsa-miR-551a, hsa-miR-503-3p, hsa-miR-490-5p, hsa-miR-675-3p,
hsa-miR-497-5p, hsa-miR-4798-3p, hsa-miR-320b, hsa-miR-4643, hsa-miR-4280, hsa-miR-145-5p, hsa-miR-6822-3p, hsa-miR-6871-3p, hsa-miR-1226-3p, hsa-miR-526b-5p, hsa-miR-4753-5p, hsa-miR-6857-5p, hsa-miR-3655, hsa-miR-4493, hsa-miR-6814-5p, hsa-miR-3911, hsa-miR-4511, hsa-miR-219b-3p, hsa-miR-641, hsa-miR-18a-5p, hsa-miR-4740-3p, hsa-miR-7847-3p, hsa-miR-4509, hsa-miR-4764-5p, hsa-miR-222-5p,
hsa-miR-5093, hsa-miR-34c-3p, hsa-miR-6801-5p, hsa-miR-206, hsa-miR-4732-3p, hsa-miR-647, hsa-miR-5680, hsa-miR-4309, hsa-miR-573, hsa-miR-6783-3p, hsa-miR-941, hsa-miR-6820-3p, hsa-miR-6823-3p, hsa-miR-6511a-3p, hsa-miR-4756-3p, hsa-miR-450a-2-3p, hsa-miR-1252-3p, hsa-miR-519d-5p, hsa-miR-365a-3p, hsa-miR-6730-5p, hsa-miR-6859-3p, hsa-miR-5691, hsa-miR-140-5p, hsa-miR-30c-1-3p, hsa-miR-4462,
hsa-miR-589-3p, hsa-miR-1306-5p, hsa-miR-2053, hsa-miR-4793-5p, hsa-miR-3692-5p, hsa-miR-1293, hsa-miR-6852-5p, hsa-miR-1284, hsa-miR-1180-3p, hsa-miR-1261, hsa-miR-6763-3p, hsa-miR-3160-3p, hsa-miR-4654, hsa-miR-5089-5p, hsa-miR-346, hsa-miR-8060, hsa-miR-6516-3p, hsa-miR-4751, hsa-miR-376a-2-5p, hsa-miR-520a-5p, hsa-miR-769-3p, hsa-miR-1825, hsa-miR-8082, hsa-miR-29b-1-5p, hsa-miR-6853-3p,
hsa-miR-6721-5p, hsa-miR-28-5p, hsa-miR-1229-5p, hsa-miR-3155b, hsa-miR-621, hsa-miR-340-3p, hsa-miR-216a-3p, hsa-miR-3620-3p, hsa-miR-424-3p, hsa-miR-23c, hsa-miR-325, hsa-miR-23b-5p, hsa-miR-6824-3p, hsa-miR-6744-3p, hsa-miR-384, hsa-miR-4330, hsa-miR-3664-3p, hsa-miR-1185-5p, hsa-miR-4708-3p, hsa-miR-30e-5p, hsa-miR-224-3p, hsa-miR-670-5p, hsa-miR-1247-5p, hsa-miR-6727-3p, hsa-miR-6783-5p,
hsa-miR-548ak, hsa-miR-548ai, hsa-miR-6885-3p, hsa-miR-3609, hsa-miR-34a-5p, hsa-miR-5572, hsa-miR-4715-3p, hsa-miR-6755-5p, hsa-miR-518c-5p, hsa-miR-126-3p, hsa-miR-4504, hsa-miR-4659a-5p, hsa-miR-6857-3p, hsa-miR-378d, hsa-miR-548t-5p, hsa-miR-526b-3p, hsa-miR-3617-3p, hsa-miR-4752, hsa-miR-4648, hsa-miR-3151-3p, hsa-miR-3184-3p, hsa-miR-3689f, hsa-miR-3139, hsa-miR-4677-5p, hsa-miR-301b-3p,
hsa-miR-4313, hsa-miR-4715-5p, hsa-miR-4475, hsa-miR-1278, hsa-miR-320d, hsa-miR-3682-5p, hsa-miR-3613-5p, hsa-miR-3612, hsa-miR-6133, hsa-miR-3150b-3p, hsa-miR-3646, hsa-miR-889-3p, hsa-miR-1910-5p, hsa-miR-548au-3p, hsa-miR-4760-5p, hsa-miR-892a, hsa-miR-519e-3p, hsa-miR-4665-5p, hsa-miR-548av-3p, hsa-miR-3185, hsa-miR-6735-3p, hsa-miR-5196-5p, hsa-miR-539-3p, hsa-miR-411-3p, hsa-miR-3200-3p,
hsa-miR-106b-3p, hsa-miR-4476, hsa-miR-624-5p, hsa-miR-6508-3p, hsa-miR-4680-5p, hsa-miR-548ao-5p, hsa-miR-670-3p, hsa-miR-4271, hsa-miR-6880-5p, hsa-miR-380-3p, hsa-miR-4482-3p, hsa-miR-6132, hsa-miR-4763-3p, hsa-miR-3129-5p, hsa-miR-487a-3p, hsa-miR-543, hsa-miR-7853-5p, hsa-miR-6819-5p, hsa-miR-6771-3p, hsa-miR-1914-3p, hsa-miR-4782-5p, hsa-miR-103a-2-5p, hsa-miR-5003-5p, hsa-miR-7156-5p, hsa-miR-1252-5p,
hsa-miR-5579-5p, hsa-miR-3200-5p, hsa-miR-548m, hsa-miR-4746-5p, hsa-miR-486-5p, hsa-miR-548bb-5p, hsa-miR-6829-5p, hsa-miR-8061, hsa-miR-26a-5p, hsa-miR-208a-5p, hsa-miR-1224-5p, hsa-miR-138-5p, hsa-miR-193b-5p, hsa-miR-8089, hsa-miR-6804-3p, hsa-miR-6750-5p, hsa-miR-153-5p, hsa-miR-185-5p, hsa-miR-626, hsa-miR-6794-3p, hsa-miR-548ah-3p, hsa-miR-5584-5p, hsa-miR-379-5p, hsa-miR-215-3p, hsa-miR-5186,
hsa-miR-8087, hsa-miR-3679-5p, hsa-miR-3137, hsa-miR-877-3p, hsa-miR-4722-3p, hsa-miR-3681-3p, hsa-miR-4671-3p, hsa-miR-101-5p, hsa-miR-6778-5p, hsa-miR-5585-5p, hsa-miR-4722-5p, hsa-miR-92a-2-5p, hsa-miR-1305, hsa-miR-4723-5p, hsa-miR-7160-5p, hsa-miR-1468-3p, hsa-miR-1206, hsa-miR-191-5p, hsa-miR-373-3p, hsa-miR-5682, hsa-miR-6741-3p, hsa-miR-6763-5p, hsa-miR-1301-5p, hsa-miR-1304-3p, hsa-miR-3136-5p,
hsa-miR-199a-5p, hsa-miR-6734-5p, hsa-miR-6499-5p, hsa-miR-6751-3p, hsa-miR-544b, hsa-miR-371a-5p, hsa-miR-3928-3p, hsa-miR-3662, hsa-miR-376a-3p, hsa-miR-5088-3p, hsa-miR-2682-5p, hsa-miR-544a, hsa-miR-1292-5p, hsa-miR-6071, hsa-miR-6780a-3p, hsa-miR-550a-5p, hsa-miR-4297, hsa-miR-4794, hsa-miR-6785-5p, hsa-miR-5587-5p, hsa-miR-539-5p, hsa-miR-6788-5p, hsa-miR-4790-5p, hsa-miR-532-5p, hsa-miR-377-3p,
hsa-miR-4322, hsa-miR-4445-5p, hsa-miR-5091, hsa-miR-3692-3p, hsa-miR-4528, hsa-miR-15a-3p, hsa-miR-7110-5p, hsa-miR-6866-3p, hsa-miR-6072, hsa-miR-1244, hsa-miR-133a-5p, hsa-let-7a-3p, hsa-miR-7106-5p, hsa-miR-2278, hsa-miR-423-3p, hsa-miR-676-3p, hsa-miR-4458, hsa-miR-1913, hsa-miR-1237-3p, hsa-miR-937-3p, hsa-miR-345-5p, hsa-miR-4325, hsa-miR-6716-3p, hsa-miR-4651, hsa-miR-890,
hsa-miR-4658, hsa-miR-4517, hsa-miR-133b, hsa-miR-7151-5p, hsa-miR-4693-3p, hsa-miR-4757-3p, hsa-miR-597-5p, hsa-miR-1227-3p, hsa-miR-6739-5p, hsa-miR-6884-5p, hsa-miR-6842-5p, hsa-miR-3665, hsa-miR-19a-5p, hsa-miR-6715a-3p, hsa-miR-3158-5p, hsa-miR-190a-5p, hsa-miR-7155-3p, hsa-miR-4640-5p, hsa-miR-3171, hsa-miR-125b-5p, hsa-miR-6752-5p, hsa-miR-340-5p, hsa-miR-759, hsa-miR-3157-3p, hsa-miR-3157-5p,
hsa-miR-1250-3p, hsa-miR-4512, hsa-miR-3614-3p, hsa-miR-3671, hsa-miR-1251-3p, hsa-miR-4716-5p, hsa-miR-342-3p, hsa-miR-142-3p, hsa-miR-3120-5p, hsa-miR-4318, hsa-miR-1199-5p, hsa-miR-6769a-5p, hsa-miR-3977, hsa-miR-6756-5p, hsa-miR-4748, hsa-miR-548x-3p, hsa-miR-6847-5p, hsa-miR-6798-3p, hsa-miR-6835-5p, hsa-miR-4262, hsa-miR-643, hsa-miR-323b-5p, hsa-miR-181c-5p, hsa-miR-4711-3p, hsa-miR-642b-3p,
hsa-miR-2355-5p, hsa-miR-6729-5p, hsa-miR-20a-3p, hsa-miR-548ax, hsa-miR-1207-3p, hsa-miR-422a, hsa-miR-4516, hsa-miR-6782-3p, hsa-miR-4492, hsa-miR-1911-5p, hsa-miR-7515, hsa-miR-548v, hsa-miR-3622a-5p, hsa-miR-1303, hsa-miR-1183, hsa-miR-374a-5p, hsa-miR-3150b-5p, hsa-miR-136-5p, hsa-miR-4675, hsa-miR-6738-5p, hsa-miR-3162-3p, hsa-miR-513c-5p, hsa-miR-584-3p, hsa-miR-6514-3p, hsa-miR-607
